Organism: Homo sapiens
Source: ChEA3, GTEx co-expression library
Content: the 300 genes whose expression follows the factor's most closely across GTEx samples

Co-expressed genes (300):
PPP4R3A, ARFGEF1, SUDS3, KDM2A, CTNND1, CYP2R1, MBTD1, BAZ2A, NFRKB, CNOT1, CD99L2, ARID2, ANKHD1, ZBTB5, MOV10, PAK4, RREB1, CNRIP1, ZNF212, TYSND1, FHIP1B, SACK1F, SP1, ELMO3, RTL8C,
NIPBL, CDH1, ATAD2B, ESRP2, KDM5A, PGBD2, OVOL2, MAPK13, UPF1, ACIN1, PHF8, MYO5B, ZNF700, DHX16, PABPC1, ATP6V1E1, TTC7B, EP300, DTX2, ZC3H11A, DCTN6, KANSL1, KDM6A, CDK12, PARK7,
ZDHHC5, ZNF25, ARID1A, KDF1, RNF41, HPF1, PTBP3, HNRNPH1, SCAF4, BRD2, ESRP1, BMERB1, PPP1R3F, DYNLRB1, ELL3, C12orf43, KIFBP, IST1, PGAP2, PPFIBP2, SYNE2, PFDN1, SH2D3A, MOCS2, CCDC186,
ADNP, MSH5, BOLA3-DT, SGPL1, C1orf216, R3HCC1L, ZNRF2, PLAGL2, STAP2, SPG11, MCM9, SPINT1, BRMS1L, EID2, METTL25B, FBXO46, PRAF2, SLC45A1, PPP5D1P, FAM219A, STOML1, FAM168A, ABHD14A, ZNF771, CD2AP,
LINC01963, PFN2, MAP3K1, NGRN, REEP4, AFDN, NRSN2, SCAMP2, ZDHHC3, MBD1, CHST10, AP1M2, SOBP, RNPEP, RETREG3, RFWD3, RALGPS2, GAK, LINC00641, BRD1, F11R, SRCAP, KLF5, KDM3A, PHRF1,
GTF3C2, CBLC, ORC2, PRPS1, SDR42E1, ZNF207, FDX2, SLTM, RHEB, GGT6, SETD4, MEGF8, TMEM184B, TMEM126B, PELI3, NALCN, EID1, WDR7, ZNF57, CRB3, EID2B, ARL3, SPINT1-AS1, INAVA, SMPD2,
VAV3, C1orf210, SNN, NABP2, GRHL2, CNTROB, CDK13, WSB2, HDAC1, PROSER1, MRAS, SMARCD3, GALNT3, LRRC1, SERGEF, HNRNPL, CTIF, LLGL2, VAMP8, UBE2V2, TAB3, MAGI2, AMIGO1, ST6GALNAC6, MOAP1,
NDUFB8, GEMIN4, ZNF525, SMC6, PTBP1, ERCC5, HOOK1, CMTR2, ERGIC3, CUEDC2, MAPRE2, NKIRAS1, ARHGEF5, ESPN, POLR3H, ARL4A, DIDO1, LPIN3, NFATC2IP, TMEM121, ZNF217, GLRB, DIS3L2, ST14, ANO9,
NCBP3, CHMP4C, STX19, TJP3, SYT11, PFDN2, WDR33, KRI1, ZNF440, RNF11, SETD2, PRSS8, LRP3, LYPLA1, DCLK2, RECQL5, SGTB, DPYSL2, CCDC85B, CDK14, MST1R, SETDB1, NELFA, CSNK2A2, USP7,
GTF2H5, GDF11, LSR, ZMYM2, CSMD2, ZNF853, PDXDC1, LOH12CR2, SERINC1, CCDC92, SEMA6B, EZH2, EPS8L2, CASP2, REEP2, LRBA, VBP1, UBN1, DCST2, NADSYN1, MARVELD2, WASF3, SMG7, PHLDB3, DENND5A,
TTC1, CBX6, ANK2, CAMTA1, AP1G1, NR6A1, RCOR1, IRF6, CGN, ERBB2, TSR2, KLHL22, ARHGEF9, NLGN1, UBQLN2, FARP2, ZNF518A, SPRYD3, STK24, SNRNP25, DUS3L, RCC2, AMMECR1L, LIG1, TRAPPC8,
CDIP1, HCG17, ASTN1, QARS, CORO2A, ZNF44, ZCCHC8, LRRC4B, APBB1, YWHAG, RNF43, RRAGA, IQSEC1, TRIM28, BRINP1, L3MBTL4, FAM66C, SNPH, TIAL1, SNHG33, FMN2, QRICH1, DNM2, ZNF428, CLIP3

Transcription factor: GPBP1L1 (GC-rich promoter binding protein 1 like 1)
